GO term: SNARE binding
Species: Candida albicans SC5314
Database: Gene Ontology annotations
Description: Binding to a SNARE (soluble N-ethylmaleimide-sensitive factor attached protein receptor) protein.
Identifier: GO:0000149
Synonyms: SNAP receptor binding
Parent terms: is a protein binding
Aspect: molecular function
Evidence codes: IBA biological aspect of ancestor

Genes annotated directly: enables, IBA (16):
- CAALFM_C400590CA (uncharacterized protein)
- SEC24 (COPII subunit)
- CAALFM_C202840CA (uncharacterized protein)
- CAALFM_C203410WA (uncharacterized protein)
- VTI1 (v-SNARE protein)
- CAALFM_C102510WA (uncharacterized protein)
- SSO2 (syntaxin)
- TLG2 (Tlg2p)
- CAALFM_C600240CA (uncharacterized protein)
- CAALFM_C100660CA (t-SNARE syntaxin)
- PEP12 (SNAP receptor)
- CAALFM_C504150CA (uncharacterized protein)
- VAM3 (SNAP receptor)
- SEC6 (SNARE-binding exocyst subunit)
- CAALFM_CR04410WA (uncharacterized protein)
- SYN8 (syntaxin)
